GO term: polyprenyldihydroxybenzoate methyltransferase activity
Species: Xenopus laevis
Database: Gene Ontology annotations
Description: Catalysis of the reaction: a 3,4-dihydroxy-5-all-trans-polyprenylbenzoate + S-adenosyl-L-methionine = a 3-methoxy,4-hydroxy-5-all-trans-polyprenylbenzoate + S-adenosyl-L-homocysteine + H+.
Identifier: GO:0010420
Synonyms: 3,4-dihydroxy-5-polyprenylbenzoic acid O-methyltransferase activity
Parent terms: is a S-adenosylmethionine-dependent methyltransferase activity
Aspect: molecular function
Evidence codes: IEA electronic annotation

Genes annotated directly (1):
- coq3.L (coenzyme Q3 methyltransferase L homeolog): enables, IEA
